mmu-miR-293
Mus musculus, Enrichr library TargetScan microRNA 2017

Set type: predicted targets of a microRNA
Resource: http://www.targetscan.org/

Genes (380):
Abcc6, Abhd17c, Abi2, Abl2, Acaa1a, Acaca, Acp2, Acsm5, Adam22, Adamts17, Adamtsl3, Adcy1, Adcy2, Ahnak2, Aldh3b1, Alx4, Anapc1, Ankrd28, Ankrd45, Ano9, Ap3m1, Hap1, Aqp2, Arhgap28, Ark2c,
Asb15, Atmin, Atp23, Atp6v0e2, Awat1, B3gat1, Bcdin3d, Bcl2l11, Bdp1, Bicd2, Bloc1s5, Bmpr1b, Bnip3l, Brpf3, Bsdc1, C10ORF91, C17ORF78, C22ORF23, C22ORF46, C3ORF70, C8ORF37, Cacna1b, Cacnb3, Cacng4, Capn12,
Carm1, Cavin4, Cbx6, Cbx7, Ccar2, Ccdc198, Ccdc85c, Ccm2l, Ccnj, Ccsap, Cd2bp2, Cd47, Cdh17, Cdhr3, Cdk8, Cdx2, Celsr1, Cep63, Cers6, Chd6, Chd7, Chrna4, Clptm1l, Clybl, Col19a1,
Col6a6, Colq, Cops2, Cplx2, Cpn2, Crebl2, Crhr2, Ctbp1, Cybb, Cyp27b1, Cyp2u1, Cyth1, Dagla, Dcaf10, Dgki, Cit, Diras2, Disc1, Dnaja3, Dnajc10, Dok7, Dot1l, Dusp1, Dusp3, Dvl1,
Dync1li2, Egr4, Eif2b1, Elovl4, Epas1, Epb41l4b, Ero1b, Etv5, Exd2, Faf1, Fam163b, Fam167a, Fam20b, Faxc, Fech, Fezf2, Fgf8, Fgfr1op2, Fhl2, Fignl2, Flywch1, Fmnl3, Fnbp1, Foxn3, Foxo3,
Foxp4, Frem1, Frmd5, Gab2, Gabrb3, Gabrp, Galnt6, Gch1, Rgs16, Gfpt1, Git2, Glyatl3, Gng4, Gpam, Gphn, Grhl3, Grid1, H2ax, Hcn3, Hmga2, Hnrnpab, Hoxc9, Hras, Hs6st3, Hsdl1,
Htatip2, Ica1, Ifnar1, Ifnlr1, Igsf3, Ikzf4, Il13ra1, Ina, Inpp5d, Isl1, Itgb3bp, Jdp2, KAAG1, Kcnab1, Kcng3, Kcnk2, Kcnk5, Kcnk6, Kctd10, Kctd20, Keap1, Khk, Kif1b, Kif21b, Klhl21,
Klhl24, Klhl25, Kmt5a, Krt71, Larp1b, Lasp1, Lcorl, Ldlrad4, Lef1, Lgals3, LINC00598, Lonrf2, Lrp1, Lrrc10b, Lsmem1, Lsmem2, Luc7l, Luzp1, Lysmd1, Lzts1, Mafg, Magi2, Man2a2, Map2k2, Gck,
Marchf9, Mcc, Mcph1, Mcur1, Mdga1, Med28, Mef2a, Mfhas1, Mfsd11, Mims1, Mlxip, Mpzl1, Mras, Mtus1, Myo1d, Myt1l, Nadsyn1, Ncoa2, Ncor2, Ncs1, Nfatc4, Nfe2l1, Nfix, Nfkbil1, Nhlrc2,
Nptx1, Nptxr, Nr4a2, Nubp2, Nucb1, Nudt12, Nxph3, Otof, Oxtr, Pakap, Parva, Pck1, Pde2a, Peak1, Phactr4, Phkg2, Phlda1, Pla2g4e, Plbd2, Plcb4, Plekhb2, Plppr2, Plxna1, Pml, Pnrc1,
Pofut4, Pogz, POLR2J3, Pou4f2, Ppard, Ppp1r16a, Pptc7, Mbp, Prima1, Prkca, Prpsap2, Prr13, Prrt1, Pstpip1, Ptbp2, Ptgdr2, Ptpn11, Qki, Rab11fip2, Rab11fip3, Rab4a, Rab5b, Rad51ap1, Ralgapa1, Ralgps1,
Rapgef5, Rbbp4, Rbfox1, Rbfox3, Rbm41, Rela, Relt, Ric1, Rims4, Rmdn1, Rmnd5a, Rnf44, Rnft2, Rpl31, Rps6ka6, Rxra, S100pbp, Sap30l, Scarb1, Sec24b, Setbp1, Sez6l, Sgcb, Sgip1, Sh3bgr,
Sh3pxd2a, Sh3rf3, Shisa2, Shoc2, Sipa1l3, Siral2, Sirt7, Slc16a2, Slc22a3, Slc25a24, Slc25a25, Slc30a7, Slc49a4, Smad1, Smurf1, Snx20, Sox11, Sox6, Spire1, Spns2, Sppl3, Spsb1, Sptbn1, Srek1ip1, Srrm3,
Ssbp2, Sspn, St6galnac2, St6galnac3, Stk38l, Stra6, Syngr1, Syt15, Szrd1, Tada2b, Tbp, Tcf4, Tent5c, Tll2, Tmem117, Tmem158, Tmem37, Tmem43, Tmpo, Tmt1b, Tnfsf15, Trak1, Tsc1, Tshz3, Tspan15,
Tspan33, Tspan9, Ttbk1, Txndc5, Ubash3b, Ubqln1, Urgcp, Usf1, Usp32, USP6, Vat1l, Vax1, Vma21, Vwa1, Wasf3, Wdr26, Wdr43, Xpr1, Xylt2, Zbtb39, Zc3h12a, Zdhhc20, Zfp318, Zfp516, Zfp629,
Zfp652, Zic4, Zmiz1, ZNF282, ZNF397
